Organism: Caenorhabditis elegans
Source: WormEnrichr library GO Biological Process AutoRIF Predicted zscore
Set type: genes predicted for the term from their co-expression with genes already linked to it

Genes (200):
spe-57, Y51H4A.13, spc-2, C36H8.1, dhc-1, nte-2, F26D2.10, F47B3.1, clec-73, F59A6.4, ZK484.7, Y69E1A.3, ZK1010.5, wht-8, cpb-1, M70.3, clec-153, rpn-6.2, spe-41, rod-1, fln-1, F37A4.4, sst-20, dhhc-13, pei-1,
Y66D12A.3, wht-5, ubr-1, spe-47, dhhc-12, M116.5, C06C6.7, Y53H1C.3, pph-7, abt-1, F47B3.6, spe-26, C01G5.4, Y116A8A.6, ZC513.3, F36D3.5, Y43F8A.2, T24B8.7, K02F6.1, Y54G11A.1, F40G12.10, snf-10, C17H12.3, acp-3, snf-9,
R10F2.6, ZK616.65, Y54G2A.73, mon-2, F10D11.5, T05A7.6, F32B5.1, C18H2.5, nep-10, F23C8.8, E03A3.1, H05L14.1, K09C6.8, ant-1.3, nep-8, F44D12.8, clec-119, chc-1, Y57G11A.2, Y69A2AR.19, C18E9.8, hdl-2, Y59A8B.21, F59A1.15, nep-13,
fbxa-125, K09B11.5, F46F5.11, H12I13.1, clp-6, D1065.3, C04E6.4, F27E5.3, C02G6.2, rrf-3, F26H11.4, moa-1, Y66A7A.4, tat-3, Y24D9B.1, B0393.4, C31H1.1, R05D3.3, F54H12.8, kin-24, C44B9.2, Y80D3A.8, zyg-9, F36H12.14, kin-5,
ZK1053.2, vps-13A, R155.3, cbs-2, H06I04.5, Y39B6A.30, R11E3.1, C48B6.4, pad-1, dna-2, T25B9.6, tag-344, klp-17, C08F11.14, wht-4, K09F6.3, H08M01.1, clec-152, spe-44, Y48B6A.5, T22C1.8, W03B1.9, spe-8, acs-10, nep-6,
ect-2, W03F11.4, F13A7.7, pfk-1.2, F01G10.5, F15D3.4, spe-6, sep-1, C09B9.7, Y116A8C.38, ZK973.8, snf-5, wago-10, T10E9.4, H20J04.1, T08B6.4, lido-18, R06F6.8, Y39B6A.25, cul-3, catp-4, R06B10.1, W03D8.9, oac-50, Y22D7AR.12,
K07H8.9, sec-16A.1, R08C7.5, oac-19, atl-1, F58D2.2, C01G10.1, M88.3, snf-4, M162.7, hcp-2, T06C10.3, acdh-5, C09H10.9, nep-5, fer-1, Y48G1C.5, smgl-1, gmeb-3, Y57G7A.6, F49C12.15, Y18H1A.15, ent-3, alg-3, T16A1.2,
F44G3.7, M176.9, Y40B10A.4, F40E12.2, hecd-1, spe-49, F26A1.3, B0524.4, eel-1, clec-79, cnnm-4, F54F12.1, kel-10, clp-3, Y116A8C.24, T11F8.4, T25B9.5, M28.9, abt-5, best-12, Y113G7C.1, znfx-1, spe-15, alg-4, T20B6.2

Gene list: male gamete generation (GO:0048232)
